Organism: Homo sapiens
Source: Harmonizome dataset HMDB Metabolites of Enzymes
Set type: metabolite
Association: protein-metabolite associations by manual literature curation
Measurement: association by literature curation

Genes (42):
- ATP8B2 (ATPase phospholipid transporting 8B2)
- ATP11A (ATPase phospholipid transporting 11A)
- PLA2G4B (phospholipase A2 group IVB)
- PLA2G2D (phospholipase A2 group IID)
- PLSCR4 (phospholipid scramblase 4)
- ATP8B1 (ATPase phospholipid transporting 8B1)
- PEBP4 (phosphatidylethanolamine binding protein 4)
- ATP8B3 (ATPase phospholipid transporting 8B3)
- PISD (phosphatidylserine decarboxylase)
- PLD3 (phospholipase D family member 3)
- PLA2G4A (phospholipase A2 group IVA)
- PLA2G12B (phospholipase A2 group XIIB)
- PLA2G1B (phospholipase A2 group IB)
- ATP8B4 (ATPase phospholipid transporting 8B4 (putative))
- PLSCR1 (phospholipid scramblase 1)
- PLA2G5 (phospholipase A2 group V)
- ATP10D (ATPase phospholipid transporting 10D (putative))
- PLA2G10 (phospholipase A2 group X)
- ATP11C (ATPase phospholipid transporting 11C (ATP11C blood group))
- ATP8A1 (ATPase phospholipid transporting 8A1)
- ATP8A2 (ATPase phospholipid transporting 8A2)
- SELENOI (selenoprotein I)
- PLSCR5 (phospholipid scramblase family member 5)
- PLTP (phospholipid transfer protein)
- PLD4 (phospholipase D family member 4)
- ATP10B (ATPase phospholipid transporting 10B (putative))
- PLA2G3 (phospholipase A2 group III)
- PLD2 (phospholipase D2)
- PEMT (phosphatidylethanolamine N-methyltransferase)
- NAPEPLD (N-acyl phosphatidylethanolamine phospholipase D)
- PLA2G2E (phospholipase A2 group IIE)
- ABHD4 (abhydrolase domain containing 4, N-acyl phospholipase B)
- ATP11B (ATPase phospholipid transporting 11B (putative))
- PLSCR2 (phospholipid scramblase 2)
- PLA2G2F (phospholipase A2 group IIF)
- PEBP1 (phosphatidylethanolamine binding protein 1)
- PLA2G6 (phospholipase A2 group VI)
- CEPT1 (choline/ethanolamine phosphotransferase 1)
- ATP10A (ATPase phospholipid transporting 10A (putative))
- PLD1 (phospholipase D1)
- PLSCR3 (phospholipid scramblase 3)
- ATP9A (ATPase phospholipid transporting 9A)

Gene set: PE(20:4(5Z,8Z,11Z,14Z)/20:3(5Z,8Z,11Z))
Link: http://www.hmdb.ca/metabolites/HMDB09397
